Disease: progressive familial intrahepatic cholestasis 5
Species: Xenopus laevis
Database: Alliance of Genome Resources disease annotations
Description: A progressive familial intrahepatic cholestasis characterized by autosomal recessive inheritance of intralobular cholestasis with onset in the neonatal period that has material basis in mutation in the NR1H4 gene on chromosome 12q.
Identifier: DOID:0070225
Synonyms: NR1H4 deficiency; NR1H4-RELATED CONDITION; PFIC5
Parent terms: is a autosomal recessive disease; is a progressive familial intrahepatic cholestasis
Evidence codes: IEA electronic annotation

Associated genes (2):
- nr1h4.L (nuclear receptor subfamily 1 group H member 4 L homeolog): implicated via orthology, IEA based on NR1H4 (Hsa)
- nr1h4.S (nuclear receptor subfamily 1 group H member 4 S homeolog): implicated via orthology, IEA based on NR1H4 (Hsa)
